Disease: primary autosomal recessive microcephaly 1
Species: Rattus norvegicus
Database: Alliance of Genome Resources disease annotations
Description: A primary autosomal recessive microcephaly that has material basis in homozygous or compound heterozygous mutation in the MCPH1 gene on chromosome 8p23.
Identifier: DOID:0070285
Synonyms: MCPH1; PCC syndrome; premature chromosome condensation syndrome; premature chromosome condensation with microcephaly and mental retardation
Parent terms: is a autosomal recessive primary microcephaly
Evidence codes: IEA electronic annotation

Associated genes (1):
- Mcph1 (microcephalin 1): implicated via orthology, IEA based on MCPH1 (Hsa)
